Structure: posterior intestine epithelium
Species: Danio rerio
Database: Alliance of Genome Resources curated wild-type expression
Description: Intestinal epithelium which lines the lumen of the posterior intestine.
Identifier: ZFA:0005128
Parent terms: is a intestinal epithelium; part of posterior intestine
Aspect: zebrafish anatomy

Genes expressed here (4):
- cdx1b (caudal type homeobox 1 b): (Adult, RNA in situ) PMID:18804112
- fgfr1a (fibroblast growth factor receptor 1a): (Larval:Protruding-mouth, RNA in situ) PMID:23484013
- fgfr2 (fibroblast growth factor receptor 2): (Larval:Protruding-mouth, RNA in situ) PMID:23484013
- tcn2 (transcobalamin II): (Larval:Day 5, RNA in situ) PMID:30237171
